microRNA set: Gm20522
Species: Mus musculus
Database: miEAA, NPInter mature

microRNAs (2):
- mmu-miR-362-5p
- mmu-miR-500-3p
